Endometriosis GSE6364
Homo sapiens, Enrichr library Disease Signatures from GEO up 2014

Study: GSE6364
Set type: genes differentially expressed in disease samples or models against controls
Resource: http://www.ncbi.nlm.nih.gov/geo/

Genes (300):
ABCE1, ACTR10, ADO, AFG3L1P, ANAPC7, APOC2, ARL5A, ARLN, ARMC6, ARPC2, ASH1L, ATF4, ATG5, ATMIN, AZI2, B3GNT1, BCCIP, BFAR, BRCC3, BRD4, BTBD7, BTD, C14orf119, C1QBP, CACYBP,
CCDC169, CCDC77, CCT4, CDC26, CES2, CHCHD7, CHMP6, CHTF8, CKLF, CLCNKB, CLNS1A, CLTA, CNOT10, CNOT6, CNOT8, CNTFR, COPS5, COX4I2, CRLS1, CRTC3, CRYBB3, CTNNBL1, CYB5R4, DBH, DBI,
DDX54, DFFA, DHX16, DHX36, DMAC2L, DNAAF9, DNAJB11, DPM1, DRAP1, DYNLL1, EBNA1BP2, EEF1A1, EFR3A, EIF1AD, EIF1AX, EIF1B, EIF2S1, EIF3B, EIF3E, EIF3I, EIF3J, EIF4A1, ERI1, FAAP24, FAM13B,
FAM216A, FAN1, FASTKD3, FASTKD5, FATE1, FAU, FBXO44, FSAF1, FYRD1, GNL3, GNPAT, GSPT1, GTF2A2, GTF2E2, GTF3A, H4C3, HAMP, HAUS7, HK3, HNRNPA2B1, HNRNPK, HRH3, HSP90AA1, HSPA8, HSPA9,
HUNK, IDE, IFRD2, IGHV3OR16-13, IKBKE, IL17RA, IMP4, KIAA0586, KIAA0753, KIAA0894, KIF1C, KPNA3, LAMC3, LARS1, LOC100129361, LOC100130938, LOC100289333, LOC100506457, LSM14A, LY6E-DT, MAGOH, MAML1, MAPKAP1, MCM3AP-AS1, MDH2,
METTL9, MFSD1, MLH3, MMADHC, MMP25, MPLKIP, MPP1, MRPL13, MRPL18, MRPS10, MRPS22, MRPS30, MRPS35, MRRF, MT-CO2, MTCH2, MTMR4, MYO16, NAA10, NAIP, NCBP2, NCKIPSD, NDUFA8, NDUFAF2, NDUFS8,
NDUFV2, NEB, NFATC3, NME6, NOP56, NOTCH4, NR3C1, NRF1, NUDT16L1, NUP88, PABIR1, PACS2, PAIP2, PCYOX1, PDX1, PGAM1, PGBD2, PLD2, PLPBP, POLR1C, POLR2K, PPIA, PPIL3, PPP2R2A, PQBP1,
PRDM8, PRKCB, PRPF3, PRPF38A, PSMA2, PSMA4, PSMA6, PSMA7, PSMC1, PSMD10, PSMD12, PSMD14, PSMF1, PSMG1, PTGES3, PTPN18, PUM1, PWP1, RAB1A, RABGGTB, RAN, RBM7, RBPJ, RBSN, RBX1,
RECQL, RHPN1-AS1, RLIM, RNASEH1, RNF114, RNF126P1, ROCK1, RPAP2, RPL11, RPL13, RPL18, RPL23A, RPL27, RPL7L1, RPL9, RPLP0, RPP38, RPRD2, RPS16, RPS25, RPS27, RPS3A, RPS7, RSL1D1, RSL24D1,
RUFY1, SENP5, SETD9, SGF29, SKP1, SLC20A2, SLC30A3, SLC35H1, SLC6A7, SNAP47, SNORA28, SNRPA1, SNRPD1, SNRPG, SNW1, SNX2, SNX3, SNX33, SNX4, SNX7, SPCS2, SRP72, SSB, SSR4P1, STX10,
TAF9, TAL1, TAOK3, TBC1D9B, TCP1, TEX2, TEX30, TMBIM4, TMEM126A, TMEM14C, TMEM192, TMEM230, TNPO3, TOMM40, TPM3, TRA2B, TRIAP1, TRMT6, TSHR, TSPAN31, TTF1, TUBD1, TXN, UBE2F, UBE2N,
UBE2V2, UBXN4, UBXN7, ULBP1, UROD, USP4, USP8, UTP18, UTP3, VGLL3, VTA1, VTI1A, VTI1B, WDR12, WDR3, YBX1, YWHAH, ZBTB39, ZDHHC16, ZFYVE16, ZNF319, ZNF32, ZNF514, ZNF625, ZNF771
